Curated Gene Ontology annotations of one organism
Evidence codes: ISS sequence or structural similarity

glycerol kinase activity (molecular function, GO:0004370)
- glpK (Glycerol kinase): enables, ISS

protein homodimerization activity (molecular function, GO:0042803)
- hemF (Oxygen-dependent coproporphyrinogen-III oxidase): enables, ISS

glycerol metabolic process (biological process, GO:0006071)
- glpK: involved in, ISS

Organism: Francisella tularensis subsp. tularensis FSC198
